GO term: oxidoreductase activity, acting on paired donors, with incorporation or reduction of molecular oxygen, reduced pteridine as one donor, and incorporation of one atom of oxygen
Species: Rattus norvegicus
Database: Gene Ontology annotations
Description: Catalysis of an oxidation-reduction (redox) reaction in which hydrogen or electrons are transferred from reduced pteridine and one other donor, and one atom of oxygen is incorporated into one donor.
Identifier: GO:0016714
Parent terms: is a monooxygenase activity; is a oxidoreductase activity, acting on paired donors, with incorporation or reduction of molecular oxygen
Child terms with annotated genes: phenylalanine 4-monooxygenase activity (3); tryptophan 5-monooxygenase activity (2); tyrosine 3-monooxygenase activity (1); glyceryl-ether monooxygenase activity (1)
Aspect: molecular function
Evidence codes: IEA electronic annotation

Genes annotated directly: enables, IEA (4):
- Tph2 (tryptophan hydroxylase 2)
- Tph1 (tryptophan hydroxylase 1)
- Pah (phenylalanine hydroxylase)
- Th (tyrosine hydroxylase)

Further genes annotated to more specific terms (3):
Agmo, Pcbd1, Pcbd2
